Organism: Candida albicans SC5314
Source: Gene Ontology annotations
Aspect: biological process
Evidence codes: IBA biological aspect of ancestor; IEA electronic annotation

Genes annotated directly (3):
- CAALFM_C111100WA (acireductone dioxygenase (Ni2+-requiring)): involved in, IBA
- CAALFM_C210460CA (methylenetetrahydrofolate reductase (NAD(P)H)): acts upstream of or within, IEA
- MET13 (methylenetetrahydrofolate reductase (NAD(P)H)): acts upstream of or within, IEA

Further genes annotated to more specific terms (13):
- CAALFM_C200390CA (cystathionine beta-lyase)
- CAALFM_C201160WA (S-methyl-5-thioribose-1-phosphate isomerase)
- CAALFM_C201860CA (putative acireductone synthase)
- CAALFM_C502820CA (methylthioribulose 1-phosphate dehydratase)
- CBF1 (Cbf1p)
- CTR9
- HOM2 (aspartate-semialdehyde dehydrogenase)
- HOM6 (homoserine dehydrogenase)
- MET1 (uroporphyrinogen-III C-methyltransferase)
- MET15 (bifunctional cysteine synthase/O-acetylhomoserine aminocarboxypropyltransferase)
- MET2 (homoserine O-acetyltransferase)
- MEU1 (S-methyl-5-thioadenosine phosphorylase)
- SAH1 (adenosylhomocysteinase)

GO term: L-methionine metabolic process
The chemical reactions and pathways involving L-methionine (2-amino-4-(methylthio)butanoic acid), a sulfur-containing, essential amino acid found in peptide linkage in proteins.
Identifier: GO:0006555
Synonyms: methionine metabolism
Parent terms: is a sulfur amino acid metabolic process; is a proteinogenic amino acid metabolic process
Child terms with annotated genes: L-methionine cycle (5); L-methionine biosynthetic process (10)
